Gene list: Chromosome 9 monosomy 9p
Species: Homo sapiens
Database: Enrichr library Rare Diseases GeneRIF Gene Lists
Set type: genes associated with a disease
Resource: https://www.ncbi.nlm.nih.gov/gene/about-generif

Genes (11):
- CCND1 (cyclin D1)
- CDKN2A (cyclin dependent kinase inhibitor 2A)
- DEL9P (Chromosome 9p deletion syndrome)
- DOCK8 (dedicator of cytokinesis 8)
- FOXD4 (forkhead box D4)
- FREM1 (FRAS1 related extracellular matrix 1)
- KANK1 (KN motif and ankyrin repeat domains 1)
- MYC (MYC proto-oncogene, bHLH transcription factor)
- PIGN (phosphatidylinositol glycan anchor biosynthesis class N)
- SGCE (sarcoglycan epsilon)
- VLDLR (very low density lipoprotein receptor)
